Sebaceous Adenocarcinoma
Homo sapiens, Enrichr library DisGeNET

Set type: genes associated with a disease
Resource: https://www.disgenet.org

Genes (30):
BRCA1, BRCA2, CDH1, CDKN1A, CDKN2A, CTNNB1, DCTN6, ERBB2, FGFR1, FHIT, IFI27, MIR184, MIR211, MIR486-1, MLH1, MSH2, MSH6, MUTYH, NFKB1, PMS2, PSMD9, PTEN, SHH, SLC12A9, TICAM2,
TMED7, TMED7-TICAM2, TP53, WWOX, ZNRD2
